CTD Gene-Chemical Interactions
Organism: Homo sapiens
Source: Harmonizome
Chemical-gene interactions curated from literature

## Procaine
A benzoate ester, formally the result of esterification of 4-aminobenzoic acid with 2-diethylaminoethanol but formed experimentally by reaction of ethyl 4-aminobenzoate with 2-diethylaminoethanol. (Chemical Entities of Biological Interest Ontology, CHEBI_8430)
Genes: CALCA, CASP12, CES2, NR1I2, TRPV1

## Dichloroethylenes
Genes: ABCC2

## arodyn
Genes: OPRK1

## AAL 881
Genes: MAPK1, MAPK3, MMP1

## Pimozide
Genes: FOS, KCNA10, KCNH2, LHB, PRL

## 3-O-Methylglucose
Genes: SLC2A1, SLC2A2

## chlorotrifluoroethylene
Genes: CYP1A1

## alverine
Genes: HTR1A

## kolaviron
Genes: BAX, BCL2, CASP3, CAT, GSR, TP53

## Silicates
Genes: MAPK1, MAPK3, MAPK8, MAPK9

## EMD 534085
Genes: H2AX, TP53, XIAP

## protoberberine
Genes: IL1B, IL2, MAPK1, MAPK3, P2RX7

## 2,3,2-tetramine
A tetraamine that has formula C7H20N4. (Chemical Entities of Biological Interest Ontology, CHEBI_30348)
Genes: CCS, SOD2

## chlorophyllin
Genes: CAT, CTNNB1, GSK3B, STAT3, STAT4

## S-hydroxymethylglutathione
Conjugate base of S-(hydroxymethyl)glutathione. (Chemical Entities of Biological Interest Ontology, CHEBI_58758)
Genes: ADH5

## Dothiepin
Genes: ABCC2

## cyclopentanol
The simplest member of the class of cyclopentanols bearing a single hydroxy substituent. The parent of the class of cyclopentanols. (Chemical Entities of Biological Interest Ontology, CHEBI_16133)
Genes: AKR1C1, AKR1C2, AKR1C3

## apigetrin
Genes: GYPA

## aroclor 1221
Genes: FOS, KISS1

## Etanidazole
A monocarboxylic acid amide obtained by formal condensation of the carboxy group of (2-nitro-1H-imidazol-1-yl)acetic acid with the amino group of ethanolamine. Used as a radiosensitising agent for hypoxic tumour cells. (Chemical Entities of Biological Interest Ontology, CHEBI_75473)
Genes: CAT

## cholest-5-ene-3,4-diol
Genes: CYP3A4

## butyrylcholine
Genes: BCHE

## enfuvirtide
Genes: CYP1A2, CYP2C19, CYP2E1

## Nle(1)-AngIV
Genes: LNPEP

## Santowhite powder
Genes: ESR1

## cismethrin
Genes: SCN10A

## purmorphamine
Purine substituted at C-2 by a 1-naphthyloxy group, at C-4 by a 4-morpholinophenylamino group, and at N-9 by a cyclohexyl group. (Chemical Entities of Biological Interest Ontology, CHEBI_63053)
Genes: ABL1, BCR

## 2-chlorobenzaldehyde
Genes: AKR1B1

## thymiplatin
Genes: BCL2, CASP3, CASP9

## Aflatoxin M1
A member of the class of aflatoxins that is aflatoxin B1 in which the hydrogen at position 9a is replaced by a hydroxy group. (Chemical Entities of Biological Interest Ontology, CHEBI_78576)
Genes: CYP1A2, NR1I2

